Wolf-Hirschhorn syndrome
Mus musculus, Alliance of Genome Resources disease annotations

A chromosomal deletion syndrome that is characterized by distinct craniofacial features, hypotonia and intellectual disability and has material basis in a hemizygous deletion of chromosome 4p16.3.

Identifier: DOID:0050460
Synonyms: 4p deletion syndrome; 4P PARTIAL MONOSOMY SYNDROME; 4p- Syndrome; CHROMOSOME 4p16.3 DELETION SYNDROME; chromosome 4p deletion syndrome; Chromosome 4p Monosomy
Parent terms: is a chromosomal deletion syndrome; is a Multiple Abnormalities
Evidence codes: IEA electronic annotation; TAS traceable author statement

Associated genes (4):
- Letm2 (leucine zipper-EF-hand containing transmembrane protein 2): implicated via orthology, IEA based on Letm1 (Dme), MDM38 (Sce), YLH47 (Sce)
- Nsd2 (nuclear receptor binding SET domain protein 2): implicated, TAS (Nsd2<tm1Ykan>) PMID:19483677
- Letm1 (leucine zipper-EF-hand containing transmembrane protein 1): implicated via orthology, IEA based on Letm1 (Dme), MDM38 (Sce), YLH47 (Sce)
- Fgfrl1 (fibroblast growth factor receptor-like 1): implicated, TAS (Fgfrl1<tm1.1Ptew>) PMID:19383940
